[protein]-3-O-(N-acetyl-D-glucosaminyl)-L-serine/L-threonine O-N-acetyl-alpha-D-glucosaminase activity
Drosophila melanogaster, Gene Ontology annotations

Catalysis of the reaction: 3-O-(N-acetyl-beta-D-glucosaminyl)-L-seryl/L-threonyl-[protein] + H2O = L-seryl//L-threonyl-[protein] + N-acetyl-D-glucosamine.

Identifier: GO:0102571
Parent terms: is a hydrolase activity, hydrolyzing O-glycosyl compounds; is a catalytic activity, acting on a protein
Aspect: molecular function
Evidence codes: IBA biological aspect of ancestor; IEA electronic annotation; IMP mutant phenotype

Genes annotated directly (1):
- Oga (O-GlcNAcase): enables, IMP PMID:32094227; IEA; IBA
